# achondrogenesis type IA

Organism: Rattus norvegicus
Source: Rat Genome Database disease ontology annotations
Evidence codes: ISO sequence orthology; ISS sequence or structural similarity

An achondrogenesis that results in abnormal ossification of the located in vertebral column or located in spine.

Genes annotated directly (1):
- Trip11 (thyroid hormone receptor interactor 11): ISO from CTD; ISO from OMIM; ISO from ClinVar PMID:16199547; 1 more

Identifier: DOID:0080054
Synonyms: ACG1A; achondrogenesis, Houston-Harris type; achondrogenesis type 1A; Houston-Harris achondrogenesis
Parent terms: is a autosomal recessive disease; is a spinal disease; is a achondrogenesis; is a achondroplasia
